Organism: Homo sapiens
Source: Harmonizome dataset GeneRIF Biological Term Annotations
Set type: biological term
Association: gene-biological term associations from literature-supported statements describing functions of genes
Measurement: association by literature curation

Genes (582):
CCNE1, TCF7L2, PTK2, NCOA4, PON3, B4GALT1, MIRLET7A1, CALB2, NCOA7, PRKACB, BRCA2, PTPN11, SUMO1, SMARCA4, PRKCB, PAK1, GSTT1, KRT18, SSX2, FOXM1, RASSF1, STAT5B, NOS3, NCOR2, FOSL1,
F2RL1, MED14, IL6, NOS2, ID3, CD36, CTNNB1, CRP, F2R, NR3C1, SIRT1, HADHB, ALCAM, PTPRG, PADI4, PDK4, PRL, ALAS1, HSP90AA1, MAPT, EZH2, RBBP7, TGFBR2, SLC36A1, LEP,
NRIP1, MIR22, CD82, E2F1, SLC39A6, F13A1, MMP2, LTF, CHDH, SP1, CCNB1, LDLR, ATM, MKI67, ESRRB, POSTN, MIR155, MIR18A, HMGB2, MAGEA4, UGT2B15, NHERF1, PPP5C, AZGP1, STAR,
MYCN, UGT1A1, ABCA1, TFF3, AR, GPER1, SFN, PFN1, NR5A1, YPEL3, TMBIM6, MIR21, IGF1, PDIA2, SAFB, TXNRD1, TFRC, F3, HSD17B6, MIR140, FOXP1, ABL1, CCNT1, HFE, CA9,
MGMT, APOA1, TFF1, INSR, SPHK1, TCL1B, PPARA, IGFBP3, XBP1, CYP7B1, CEBPA, CXCL8, CREB1, CLU, EGF, CCNE2, ICAM1, CCNA2, HDAC7, NCOA2, KLF9, SMYD2, CDH1, MMP1, IAPP,
SOX2, NR0B1, CRABP2, CXADR, ZFHX3, ANKRD30A, TUBB3, BRCA1, SERPINB5, PSAP, APC, HOXA10, CHUK, BMP6, COL1A1, IGF1R, IL6R, SULT2A1, CCN2, HCFC1, KCNMA1, CDKN1B, NCOR1, ELF5, NR1H2,
AHR, RARG, ELAVL1, AURKB, TNFRSF11B, CYP17A1, ALDH1A1, ZBTB12, EPOR, BCHE, SULT1A1, DKK4, RPS6KB1, FOXO3, LATS2, MTA1, RB1, MRTFA, STS, WNT1, APP, TRPV6, TBX3, PRKDC, NAT1,
MT-CYB, CLPTM1L, SLC22A5, PSEN2, NR2C2AP, PIN1, SMAD4, CALM1, SERPINE1, HDAC3, PTGIR, RERG, TAF10, MTA2, GHRL, NME1, EGFR, ITGB1, SOCS3, PEBP4, VCAM1, HOTAIR, GNAO1, PPARGC1B, H2AZ1,
SLC7A11, SCGB1A1, REST, NFATC4, CDC42, AQP1, YBX1, TNF, PHLDA1, MYBBP1A, NFKB1, MAP2K5, CYP1B1, SLCO1B3, CRHR2, GAB2, PHB2, ORAI3, RARA, HSPB1, HPSE, HSD3B1, NR2C2, OSM, MTO1,
PRDM2, FLT1, TRIM25, HNF4A, ABCB4, CASP8, MPO, IL2, MMP3, MUC1, MME, SP3, MRPL41, SRC, TGFB1, ELK1, CCND1, PON1, CDK2, NR1H4, MIB1, SRA1, RBBP4, NCOA3, NME2,
LIPC, F13B, UBE3A, THAP10, SHBG, WT1, MAPK8, ZNF366, BARD1, COMT, CTCF, SLC23A2, ERRFI1, ERCC5, RELA, SCUBE2, SOD2, GADD45A, MIR1290, ERBB2, TRPM8, NOP16, IL6ST, PCNA, TADA3,
PRCP, FAS, CCNG2, HSPB2, MAPK1, LMTK3, DHCR24, SMARCE1, BCAR1, PAPSS1, VEGFA, DNAJC12, TWIST1, BMI1, ESRRA, PDLIM2, DNMT3B, PFKFB3, OGT, ADRB2, RPRM, PON2, CYP1A2, MED12, STK11,
CXCL12, PTEN, CD24, KRAS, PRMT1, MYH10, CDO1, OCLN, IFITM3, TGFA, NCOA1, WWOX, PHB1, PAF1, ERBB4, SNAI2, CAPN1, CREBBP, IFI6, HDAC1, OGA, ESR2, RHOD, LRRC49, SNAI1,
KAT7, CCN1, GH1, FHL1, MED1, MAPK3, INHBB, CHEK2, ADIPOQ, GPS2, MUC5B, ESR1, YAP1, NR0B2, STAT3, AKT1, APBB1, PTX3, ZNF282, MMP14, ESRRG, SLC23A1, GLI1, GSTM1, CHTOP,
CCL2, NCAM1, RELB, PDZK1, PPARG, IRS1, TSC2, CST6, SOCS2, SOST, FOXO1, MTOR, PIK3CA, PRKCQ, MLH1, ACAT1, GINS1, NRF1, BIRC3, ASAH1, CYP1A1, HTRA3, SKP2, CREM, HIVEP3,
TRAF6, SGK3, TRERF1, CHRNA7, MACROD1, ANXA2, ATF3, HSPA4, CEBPB, CYP19A1, NOS1, HSD11B1, P2RX7, SDC1, HTRA2, STAT1, ARNT, CCN5, SCARB1, PRRC2A, HAMP, TP53, RUNX2, ATR, FOS,
HSD3B2, MAPK7, BMP15, MYC, CAV1, PEMT, WNT10B, PROS1, KIT, WBP2, EP300, CDK1, IRS2, BIK, GREB1, GRN, DDX17, TOX3, MIR15A, PGR, MAPK14, CD1A, APOE, PPARGC1A, CYP11A1,
SOD1, ADM, RET, GCLC, PLAC1, CTSD, TIMP1, IER3, CDKN1A, CACUL1, VDR, AICDA, GADD45B, MIR17, CDC25A, INHA, SLC2A1, BGLAP, EGLN2, OPRM1, AXIN2, SULT1E1, PTPA, CDKN2B, PSMC5,
TRPS1, NR5A2, DUSP22, CLOCK, SCGB2A2, EGR3, GNRHR, SATB1, MAGEA3, NQO1, FASN, HTR2A, GSTP1, NPM1, IL27, ABCC3, CDKN2A, OLFM4, CDK12, CARTPT, SETD7, TLR8, AREG, SMYD3, RUNX1,
ZBTB35, SNCG, PTH, FBXO45, RBBP8, JAK2, IL17RB, HSD17B2, MNAT1, HES1, MDM2, TOP2A, ERG, LDHA, CRHR1, MED22, BTG2, ETS1, TSLP, VAMP7, KDM1A, FCGR3A, IKBKE, BCL2, HOXB13,
BAG1, MMP9, PTGS2, RRAS, KDM5B, CHRNA4, FHL2, WNT2, MIR222, SERPINB9, KPNA2, GNA13, TFAP2C, PIM1, TDG, CCDC62, HSPB8, WWP1, PELP1, NFIB, MAP3K9, CREBZF, EPHA2, DEK, ROS1,
ADRA2A, MDK, RBM3, CHEK1, GATA3, CYP2C9, SNHG32, SCARB2, CYP3A4, RARB, KISS1, BCAS2, MECP2, OXT, S100A7, HMGA1, SDC4, GINS3, CEBPD, JUN, HTATIP2, HSPA5, P2RY2, HSD17B10, CTBP1,
NEUROD1, MMP7, HDAC6, CTSB, NFE2L2, PTPN6, MMP13, ADCYAP1R1, THBS2, BGN, MIF, SPINK1, STAT5A, FOXA1, FLI1, CHRNA9, HMGB1, MTA3, AURKA, ORAI1, RBCK1, PTTG1, HSD17B1, SAA1, HEXIM1,
VHL, RNF115, TERT, AHRR, KLF4, KLF10, BAX

Gene list: estrogen
